Organism: Homo sapiens
Source: Gene Ontology annotations
Aspect: biological process
Evidence codes: IDA direct assay

Genes annotated directly (1):
- OTC (ornithine transcarbamylase): involved in, IDA PMID:2556444; IDA PMID:8112735

GO term: L-ornithine catabolic process
The chemical reactions and pathways resulting in the breakdown of L-ornithine.
Identifier: GO:0006593
Synonyms: ornithine breakdown; ornithine catabolism; ornithine degradation
Parent terms: is a ornithine metabolic process; is a amino acid catabolic process; is a non-proteinogenic amino acid catabolic process
